# FANCM-MHF complex

Organism: Homo sapiens
Source: Gene Ontology annotations
Aspect: cellular component
Evidence codes: IBA biological aspect of ancestor; IDA direct assay; IEA electronic annotation; IPI physical interaction

A protein complex contains the proteins FANCM and MHF, or their orthologs, plays an essential role in DNA remodeling, protects replication forks, and is conserved in eukaryotes.

Genes annotated directly (4):
- CENPS (centromere protein S): part of, IDA PMID:20347428; IPI PMID:20347429; IEA; IBA
- CENPX (centromere protein X): part of, IDA PMID:20347428; IPI PMID:20347429; IBA
- FANCM (FA complementation group M): part of, IDA PMID:20347428; IPI PMID:20347429
- FAAP24 (FA core complex associated protein 24): part of, IPI PMID:20347429

Identifier: GO:0071821
Parent terms: is a nuclear protein-containing complex
